OVISE
Homo sapiens, Enrichr library DepMap WG CRISPR Screens Sanger CellLines 2019

Set type: genes whose CRISPR knockout reduces the fitness of a cancer cell line
Resource: https://depmap.org/

Genes (531):
CRIPTO BIRC6 CUL1 ZW10 GET3 EXOC8 IGLL1 POLR2M OIP5 DIDO1 NDUFAB1 GET1 QRSL1 TAFAZZIN TIMM23 IL9R GTF3C4 BTBD7 MRPS2 IPPK IPO9 UQCRQ UBA6 PPP4R2 ANKHD1
S100A7A CDK12 TAF8 YIPF5 SFSWAP NOL11 METAP1 ZNHIT1 BLTP2 DOHH METTL17 MTPAP NMT1 NUDCD3 VRK1 UNC50 AKIRIN1 MRPL58 PPP1R15B GFPT1 URM1 UVRAG CYCS KRTAP9-2 ELOF1
SRF SOD2 NAMPT ZCRB1 DHX30 ATP5PB MRPL10 IDI1 TAF2 PTMA MRPS34 ARPC2 CCDC174 GTF3C5 ATP5PF MMS19 CAMLG VMA22 KRTAP4-8 COG3 NAE1 FAM86C1P NDUFA6 AK4 XRN1
TRAPPC13 ADAR WDR48 ARHGEF5 DDX39A PKIG OSTC PRCC TP53BP2 AGAP6 NDUFB6 MRPL41 SNAPIN TBC1D20 VPS53 GFER ZC3H13 DHRSX NIPBL SASS6 SMG7 ZFX SINHCAF COG6 H4C11
USP32 TUBG2 MICOS10 BMAL1 NAA25 AMD1 UQCR11 UFM1 POLR1G TPRKB METTL3 NDUFB7 CTDSPL2 ACSL3 ELP2 CXADR NDUFA8 KLF5 UFL1 STARD7 RBSN SDHAF2 ATP5F1B GTF3C3 LRRC71
UQCRB ATAD1 KAT5 BMP8A ADNP NUMA1 DDX28 BMPR1A KDM2A TRIP13 GPHRB RBM28 IDH3A UBE2N ZFR MBTPS1 XPR1 POLR1E PRAC1 ACTB NCKAP1 CNOT2 GGN RBM18 MSL1
VDAC3 RICTOR MRPS30 OGDH SOX17 NHSL3 STRIP1 COASY LY75-CD302 CCDC12 RTEL1 CTU1 MED1 GTF2H2 FRG2C COG8 KMT2D NHLRC2 EXOSC10 UFC1 HSPD1 POLR3D GLE1 MRGBP RTCB
RAD9A PTPA PFDN5 CCDC86 MDM2 UTP3 SLC25A5 CSTF1 KANSL1 RAB18 MAD2L1BP CTAG1B ISCA2 RTTN TSC2 CDC25A NDUFB4 SART1 MED12 RRP36 RAB7A MRPL17 AHCYL1 CSNK2A1 TAF3
VPS29 SUMO2 RBM33 PTP4A1 COXFA4 ORC3 KRT86 AGAP7P COX5A VMA21 KRABD4 NDUFA11 ARPC3 ZNF85 RIC8A CWF19L2 PAK2 PRR7 TAF1D HUS1 RTRAF EXOC5 MOCS3 KLRC4 MTG2
MRPL43 MARCHF5 BOD1L1 MRPL39 SRSF9 TRAPPC4 PARD6B MBTPS2 ARID1B RABL3 TRPM7 ATP2B1 PDCL SPTSSA FERMT2 ELP5 GTSE1 ZNF569 CSTF2 RSRC2 RNF11 GABPB1 ZNF574 NUTM2F PIK3R4
INTS13 PAX8 UBA3 RAB10 HGS DRD5 TBC1D10B NUP58 DNAJC11 NDUFS8 ATP13A1 ZC3H18 MRPL50 COX10 SNAP23 EDF1 MRPL57 DEFB121 EXOC1 NFYB CENPT NDUFB5 SSX3 MIX23 SUPT4H1
PROB1 LEMD2 DDA1 CHTOP STXBP3 SUGT1 MIS18BP1 STAMBP SRP14 RFK IST1 EIF4G1 RANBP1 NDUFB2 RASSF7 ARID3A DERL1 IGLON5 RFC1 LGALS9C CCNE1 PPP2CA MCTS1 RPP25L DIS3
RFPL4A CEP85 MT1B BLM HYOU1 VPS51 PFDN1 GIGYF2 PDS5A THG1L ZNF141 MAP2K4 PNISR TEFM UBIAD1 ACTR3 BAK1 UQCR10 RRAGA CRTC2 CCNB1 EIPR1 NOSIP COG7 ODF1
RAB6A RAB1A BTAF1 RPN1 BUD13 ARFRP1 CHMP5 INTS5 ATP5PO XPOT UBE3D RGP1 UBC YY1 FECH USE1 SRPRB KRT8 FKBPL H2AC12 SKA3 KMT5B INO80B ATP5MGL MRPL23
GPHRA EXOC4 FASN NAA30 ASH2L KCNJ9 ZNHIT6 MRPL24 CAND1 ISCA1 TTF2 TFAM OSBP TRIM37 ZRANB2 VPS37A ATL2 KDM6A TADA2A SKP2 TIPRL MARS2 LIMD2 ATP5F1C TIPARP
MPHOSPH6 ESPN MRPS17 NELFA MRPL9 UBQLN4 TACC3 ANLN TRIM28 BRD8 AP1S2 DNM1L VPS16 LSM10 ILK GYG1 SMARCD1 FAM50A SCARF1 F11R ACLY YPEL5 SRSF6 NDOR1 CIP2A
MRPL37 POLG2 UBE2H GAR1 PPIL1 MRPL47 TOMM20 NDUFA13 AZI2 POLRMT VPS72 MAU2 NACA PRP4K MRPL44 CEP350 STIL SVBP ITPK1 SUZ12 DPF2 MTIF2 TAF13 PDE12 BAP1
EAPP TGIF1 ING3 ZRSR2 MRPL55 CELSR2 AMACR LAMTOR2 BEND3 VPS54 KRTAP9-6 FNTB TFB2M LIN54 PIGY CNOT1 RNF4 NDUFB1 SSBP1 UAP1 USP7 VHL IER3IP1 ARL1 PEX5
PSME3 SEL1L GOSR1 CRLS1 COG5 DROSHA PIK3CA PARD3 COG4 MTFMT CCNT2 AIRIM CTU2 VCX2 CMC1 ZNF593 KAT7 ADRM1 WWTR1 CEACAM6 CHCHD1 LIAS GMNN LAMB4 RBM48
HEPN1 CCDC144NL ATP5PD UGT1A7 WAC VPS35 PIK3C3 PPP2R2A TSEN2 CDK2 DLST RIC1 RNF40 WDR7 BRD2 TLK2 DPY30 VPS13D RNF19A NBAS LIMS4 SNRNP48 SHQ1 VDAC2 PAK4
KIDINS220 USP8 MRPS18C GET4 SUCLA2 CFLAR COP1 NDUFB10 PEX3 MRPL42 GPR20 FBXW7 TECR MLX ANKRD49 INTS12 UROD TIMM22 UBE2G2 LCMT1 HSP90B1 ZNF212 RPN2 MRPL28 SNAP29
NDUFS2 COG1 TUBB4B ACACA CXXC1 UBA5
